Human immunodeficiency virus 1 Envelope surface glycoprotein gp120 (gene: env)
Homo sapiens, Enrichr library Virus-Host PPI P-HIPSTer 2020

Set type: human proteins that interact, or are predicted to interact, with a virus or viral protein
Resource: http://phipster.org/

Genes (38):
- VSTM2B (V-set and transmembrane domain containing 2B)
- KAZALD1 (Kazal type serine peptidase inhibitor domain 1)
- VPREB3 (V-set pre-B cell surrogate light chain 3)
- APP (amyloid beta precursor protein)
- MPZL1 (myelin protein zero like 1)
- CD101 (CD101 molecule)
- CD96 (CD96 molecule)
- IGSF3 (immunoglobulin superfamily member 3)
- PDCD1LG2 (programmed cell death 1 ligand 2)
- SQSTM1 (sequestosome 1)
- JAML (junction adhesion molecule like)
- SCN3B (sodium voltage-gated channel beta subunit 3)
- TRGV3 (T cell receptor gamma variable 3)
- ALPK3 (alpha kinase 3)
- GPA33 (glycoprotein A33)
- CD48 (CD48 molecule)
- CDON (cell adhesion associated, oncogene regulated)
- SCN2B (sodium voltage-gated channel beta subunit 2)
- CLMP (CXADR like cell adhesion molecule)
- ICOS (inducible T cell costimulator)
- SCN1B (sodium voltage-gated channel beta subunit 1)
- SLAMF6 (SLAM family member 6)
- TREM2 (triggering receptor expressed on myeloid cells 2)
- FN1 (fibronectin 1)
- IGSF5 (immunoglobulin superfamily member 5)
- MXRA8 (matrix remodeling associated 8)
- CD8B (CD8 subunit beta)
- NRG2 (neuregulin 2)
- B2M (beta-2-microglobulin)
- CD4 (CD4 molecule)
- MAG (myelin associated glycoprotein)
- VSIG8 (V-set and immunoglobulin domain containing 8)
- VSTM4 (V-set and transmembrane domain containing 4)
- MPZL3 (myelin protein zero like 3)
- MPZ (myelin protein zero)
- HHLA2 (HHLA2 member of B7 family)
- IGSF8 (immunoglobulin superfamily member 8)
- CXADR (CXADR cell adhesion molecule)
